aortic valve development
Homo sapiens, miEAA, miRPathDB GO Biological process mature

microRNAs (17):
hsa-miR-506-3p, hsa-miR-199a-5p, hsa-miR-214-3p, hsa-miR-146a-5p, hsa-miR-211-5p, hsa-miR-138-5p, hsa-miR-153-3p, hsa-miR-144-5p, hsa-miR-200c-3p, hsa-miR-30c-5p, hsa-miR-145-5p, hsa-miR-181a-5p, hsa-miR-4693-5p, hsa-miR-135a-5p, hsa-miR-200b-3p, hsa-miR-34a-5p, hsa-miR-204-5p
